opisthotonus
Rattus norvegicus, Rat Genome Database, Mammalian Phenotype annotations

a form of tetanic spasm in which the head, neck and spine are bent backward and the body is bowed forward

Identifier: MP:0002880
Synonyms: opisthotonos
Parent terms: is a muscle spasm; is a abnormal involuntary movement

Genes whose perturbation gives this phenotype (1):
- Myo5a (myosin VA): PMID:17185506
